Set: hepatic encephalopathy
Species: Homo sapiens
Database: Harmonizome dataset DISEASES Text-mining Gene-Disease Association Evidence Scores
Set type: disease
Association: gene-disease associations from automated text-mining of biomedical literature
Measurement: association by text-mining

Genes (181):
F2 ALB GLUL MARS1 GLS GOT1 GOT2 DBI GLS2 TSPO SLC1A2 ALPG ALPP ALPL ASS1 NPR1 GUCY2C RHBG GCG GGT1 AADAT BCHE FABP3 PDLIM4 MAOA
SPAG11A GRM1 AFP SPAG11B SLC25A13 GC INS F3 NPC2 OGDH GYPA GAL SOS1 ABAT PC MARS2 OTC AAAS DHTKD1 TNF SLC22A5 BIN2 AVP TTR F5
SLC6A6 SST AQP4 SLC1A3 REN SLC38A5 ACER3 POMC DECR1 GAD2 IL6 SLC7A6 PSTPIP2 CAT CLIP1 CNR1 PFKFB3 GRM5 ACADVL MAPT HADHA TRH ACADL NPPC MT4
IL31RA F7 NOXO1 PFKFB2 MTF1 HBE1 LCT CCK MAOB NOX3 GRIN2A ACHE S100B KCNJ10 PDYN TRPC1 VIP HMOX1 CSN1S1 RELT DRD2 DLST NOS3 IMPACT AIF1
SOD2 TBX22 CA4 SERPINC1 RHCG MAP2 BCS1L ASIC2 DBH G6PD KYAT1 ATP4A ATP12A DNAH8 PNPLA3 NAGS SLC6A11 FGD1 GPX1 CP HADHB GABRA1 IL1B SLC43A2 AHSG
TKT TF CTSC GCNT4 ACD F8 FOS DMRTA1 GSR ACVRL1 FRMD6 GRIA1 GPR148 IFNGR2 MDH2 F11 NOX1 ADH7 GAPDH FBXW2 CLCA4 SHD TRIM47 MDH1 AQP8
SLC22A2 GPX5 GCNT1 GPX4 LRP8 TH FBXL20 PIM3 PALLD HRH3 DAD1 CKAP2 CLCA2 SULT2A1 ABCB6 NPR3 IL18 GPT CYP4V2 PIM2 CDIPT FAH LDHC CHAT NME1-NME2
OR10K2 RAF1 NME2 PTGIR EPHA2 SCN1A
